Organism: Homo sapiens
Source: Harmonizome dataset Pathway Commons Protein-Protein Interactions
Set type: interacting protein
Association: protein-protein associations from low-throughput or high-throughput protein-protein interaction data
Measurement: association by data aggregation

Genes (8):
NCOA3, MS4A3, CDK2, UBC, CEBPA, CDK1, CDC25A, CDK3

Set: CDKN3
cyclin-dependent kinase inhibitor 3. The protein encoded by this gene belongs to the dual specificity protein phosphatase family. It was identified as a cyclin-dependent kinase inhibitor, and has been shown to interact with, and dephosphorylate CDK2 kinase, thus prevent the activation of CDK2 kinase. This gene was reported to be deleted, mutated, or overexpressed in several kinds of cancers. Alternatively spliced transcript variants encoding different isoforms have been found for this gene. [provided by RefSeq, Aug 2008] (NCBI Entrez Gene Database, 1033)
Link: http://www.ncbi.nlm.nih.gov/gene/1033
